Organism: Candida dubliniensis CD36
Source: Gene Ontology annotations
Aspect: biological process
Evidence codes: IEA electronic annotation

Genes annotated directly (3):
- CD36_09090 (uncharacterized protein): acts upstream of or within, IEA
- CD36_19170 (uncharacterized protein): acts upstream of or within, IEA
- RPF2 (rRNA-binding ribosome biosynthesis protein): acts upstream of or within, IEA

Further genes annotated to more specific terms (2):
CD36_05400, MRT4

GO term: ribosomal large subunit biogenesis
A cellular process that results in the biosynthesis of constituent macromolecules, assembly, and arrangement of constituent parts of a large ribosomal subunit; includes transport to the sites of protein synthesis.
Identifier: GO:0042273
Synonyms: ribosomal large subunit biogenesis and assembly
Parent terms: is a ribonucleoprotein complex biogenesis; part of ribosome biogenesis
Child terms with annotated genes: ribosomal large subunit assembly (1); maturation of LSU-rRNA (2)
